Structure: eye (part 3 of 6)
Species: Danio rerio
Database: Alliance of Genome Resources curated wild-type expression
Description: Cavitated compound organ that consists of the neural retina, lens, cornea and iris and is the sensory apparatus of the visual system.
Identifier: ZFA:0000107
Synonyms: eyes
Parent terms: is a anatomical entity; is a cavitated compound organ; part of head; part of visual system
Child terms with annotated genes: corneal primordium (3); optic furrow (43); sclera (1); anterior segment eye (697); posterior segment eye (2293); ventral canal eye (1)
Aspect: zebrafish anatomy
Further genes annotated only to more specific terms: 1736

Genes expressed here, continued:
- gabrg3 (gamma-aminobutyric acid type A receptor subunit gamma3): (Larval:Day 5, RNA in situ) PMID:33737538
- gabrp: (Larval:Day 5, RNA in situ) PMID:33737538
- gabrr1: (Adult, RT-PCR) PMID:27453477; (Larval:Day 5, RNA in situ) PMID:33737538
- gabrr2a: (Adult, RT-PCR) PMID:27453477; (Larval:Day 5, RNA in situ) PMID:33737538
- gabrr2b: (Larval:Day 5, RNA in situ) PMID:33737538
- gabrr3a: (Adult, RT-PCR) PMID:27453477; (Larval:Day 5, RNA in situ) PMID:33737538
- gabrr3b: (Larval:Day 5, RNA in situ) PMID:33737538
- gabrz: (Adult, RT-PCR) PMID:27453477; (Larval:Day 5, RNA in situ) PMID:33737538
- gad1b: (Adult, RT-PCR) PMID:27453477
- gad2: (Adult, RT-PCR) PMID:27453477
- gadd45aa: (Hatching:Pec-fin, RNA in situ) PMID:22965233; (Hatching:Pec-fin, RNA in situ) PMID:31492028; 4 more
- gak: (Pharyngula:Prim-5, RNA in situ) PMID:20082716
- gal: (Adult, RT-PCR) PMID:22522977
- galnt3: (Adult, RT-PCR) PMID:40306380
- galr1b: (Adult, RT-PCR) PMID:23268327
- gamt: (Adult, RT-PCR) PMID:20409172
- gan: (Larval:Days 7-13, RNA in situ) PMID:31503551; (Hatching:Long-pec, RNA in situ) PMID:31503551; 1 more
- gap43: (Juvenile:Days 30-44, RT-PCR) PMID:21379331
- gapdh: (Adult, cDNA clone) PMID:16379021; (Adult, RT-PCR) PMID:22073277
- gapdhs: (Adult, RT-PCR) PMID:21281742; (Adult, RT-PCR) PMID:17492136
- gart: (Pharyngula:Prim-15, RNA in situ); (Pharyngula:Prim-25, RNA in situ); 1 more
- gas5: (Adult, RT-PCR) PMID:38542412; (Larval:Protruding-mouth, RNA in situ) PMID:38542412
- gas6: (Adult, RT-PCR) PMID:28398482; (Juvenile:Days 30-44, RT-PCR) PMID:28398482
- gas7a: (Hatching:Long-pec, RNA in situ) PMID:23086717
- gatd3l: (Adult, western) PMID:26926452; (Adult, cDNA clone) PMID:16379021; 1 more
- gc2: (Juvenile:Days 30-44, RT-PCR) PMID:35372349
- gcdha: (Pharyngula:Prim-15, RNA in situ); (Hatching:Long-pec, RNA in situ); 2 more
- gclc: (Pharyngula:Prim-25, RNA in situ); (Pharyngula:Prim-15, RNA in situ)
- gclm: (Juvenile:Days 30-44, RT-PCR) PMID:33049273; (Hatching:Long-pec, RNA in situ); 1 more
- gdf6a: (Pharyngula:Prim-15, RNA in situ); (Pharyngula:Prim-25, RNA in situ); 3 more
- gdnfa: (Larval:Protruding-mouth, RNA in situ) PMID:27265864; (Adult, RT-PCR) PMID:18006155
- gemin5 (gem nuclear organelle associated protein 5): (Larval:Protruding-mouth, RNA in situ) PMID:32218991; (Pharyngula:Prim-5, RNA in situ) PMID:34569062; 1 more
- gfap: (Juvenile:Days 30-44, RT-PCR) PMID:31998714; (Juvenile:Days 30-44, RT-PCR) PMID:21379331
- gfer: (Adult, RT-PCR) PMID:22292055
- ggh: (Juvenile:Days 30-44, RT-PCR) PMID:38324257
- ghrhra: (Adult, RT-PCR) PMID:18757498; (Adult, RT-PCR) PMID:15713535
- ghrhrl (growth hormone releasing hormone receptor, like): (Adult, RT-PCR) PMID:18757498
- ghrl: (Adult, RT-PCR) PMID:20138234
- ghsra (growth hormone secretagogue receptor a): (Adult, RT-PCR) PMID:20138234
- ghsrb: (Adult, RT-PCR) PMID:20138234
- gig2a: (Adult, RT-PCR) PMID:23593256
- gig2d: (Adult, RT-PCR) PMID:23593256
- gig2e: (Adult, RT-PCR) PMID:23593256
- gig2h: (Adult, RT-PCR) PMID:23593256
- gig2i: (Adult, RT-PCR) PMID:23593256
- gig2j: (Adult, RT-PCR) PMID:23593256
- gig2k: (Adult, RT-PCR) PMID:23593256
- gig2l: (Adult, RT-PCR) PMID:23593256
- gig2n: (Adult, RT-PCR) PMID:23593256
- gig2o: (Adult, RT-PCR) PMID:23593256
- gig2p: (Adult, RT-PCR) PMID:23593256
- gig2q: (Adult, RT-PCR) PMID:23593256
- gja1b: (Hatching:Long-pec, RNA in situ); (Pharyngula:Prim-25, RNA in situ); 3 more
- gja5b: (Adult, RT-PCR) PMID:16845369
- gja8a: (Adult, RT-PCR) PMID:27402207
- gja8b: (Adult, RT-PCR) PMID:27402207
- gjb1a: (Larval:Protruding-mouth, RNA in situ) PMID:24811980; (Juvenile:Days 45-89, RT-PCR) PMID:24811980
- gjb8 (gap junction protein beta 8): (Juvenile:Days 45-89, RT-PCR) PMID:24811980
- gjd1a: (Adult, RT-PCR) PMID:27402207
- gle1: (Larval:Protruding-mouth, RNA in situ) PMID:22357925; (Hatching:Long-pec, RNA in situ) PMID:22357925
- gli1: (Juvenile:Days 30-44, RT-PCR) PMID:22003118
- glis2a: (Adult, RT-PCR) PMID:24069149
- glis2b: (Adult, RT-PCR) PMID:24069149
- glo1: (Pharyngula:Prim-15, RNA in situ); (Pharyngula:Prim-25, RNA in situ)
- glra4a: (Hatching:Long-pec, RNA in situ) PMID:30323738
- glrx3: (Hatching:Long-pec, RNA in situ) PMID:23615448
- glula: (Larval:Day 5, RNA in situ); (Larval:Protruding-mouth, RNA in situ); 1 more
- glulb: (Larval:Protruding-mouth, RNA in situ); (Larval:Day 5, RNA in situ)
- gmds: (Adult, RT-PCR) PMID:40571142
- gmps: (Pharyngula:Prim-25, RNA in situ); (Pharyngula:Prim-15, RNA in situ)
- gna11a: (Adult, RT-PCR) PMID:21242316
- gna11b: (Adult, RT-PCR) PMID:21242316
- gna12a: (Adult, RT-PCR) PMID:21242316
- gna13a (G protein subunit alpha 13a): (Adult, RT-PCR) PMID:21242316
- gna13b (G protein subunit alpha 13b): (Adult, RT-PCR) PMID:21242316; (Larval:Day 4, RNA in situ) PMID:21113681
- gna14: (Juvenile:Days 30-44, RT-PCR) PMID:35372349; (Adult, RT-PCR) PMID:21242316
- gna15.1: (Adult, RT-PCR) PMID:21242316
- gna15.2: (Adult, RT-PCR) PMID:21242316
- gna15.4: (Adult, RT-PCR) PMID:21242316
- gnai1: (Adult, RT-PCR) PMID:21242316
- gnai2a: (Adult, RT-PCR) PMID:21242316
- gnai2b: (Adult, RT-PCR) PMID:21242316
- gnai3: (Adult, RT-PCR) PMID:21242316
- gnal: (Adult, RT-PCR) PMID:21242316
- gnal2: (Adult, RT-PCR) PMID:21242316
- gnao1a: (Adult, RT-PCR) PMID:21242316
- gnao1b: (Adult, RT-PCR) PMID:21242316
- gnaq: (Adult, RT-PCR) PMID:21242316
- gnas: (Adult, RT-PCR) PMID:21242316
- gnat1: (Adult, RT-PCR) PMID:28398482; (Adult, RT-PCR) PMID:21242316; 5 more
- gnat2: (Larval:Day 5, RT-PCR) PMID:29231925; (Larval:Day 5, RT-PCR) PMID:34613771; 8 more
- gnav1: (Pharyngula:Prim-5, RNA in situ) PMID:38727814; (Adult, RT-PCR) PMID:19164534; 1 more
- gnaz: (Adult, RT-PCR) PMID:21242316
- gnb1a: (Larval:Day 5, RNA in situ); (Pharyngula:Prim-25, RNA in situ); 3 more
- gnb1b: (Adult, RT-PCR) PMID:28398482
- gnb3a: (Larval:Protruding-mouth, RNA in situ) PMID:30695021; (Hatching:Long-pec, RT-PCR) PMID:29807993; 5 more
- gnb3b: (Adult, RT-PCR) PMID:38043833; (Adult, RT-PCR) PMID:36737489; 4 more
- gne: (Pharyngula:Prim-5, RNA in situ) PMID:24488768
- gngt1: (Adult, cDNA clone) PMID:16379021; (Adult, RT-PCR) PMID:17306630
- gnl2: (Pharyngula:Prim-25, RNA in situ); (Hatching:Long-pec, RNA in situ); 2 more
- gnrh2: (Adult, RT-PCR) PMID:21669817
- gnrh3: (Adult, RT-PCR) PMID:21669817
- gnrhr1: (Adult, RT-PCR) PMID:21669817
- gnrhr2: (Adult, RT-PCR) PMID:21669817
- gnrhr3: (Adult, RT-PCR) PMID:21669817
- gnrhr4: (Adult, RT-PCR) PMID:21669817
- gon4lb: (Pharyngula:Prim-5, RNA in situ) PMID:32848183
- got2b: (Pharyngula:Prim-25, RNA in situ); (Pharyngula:Prim-15, RNA in situ)
- gpatch3: (Hatching:Long-pec, RNA in situ) PMID:28397860; (Hatching:Long-pec, immunohistochemistry) PMID:28397860; 1 more
- gper1: (Pharyngula:Prim-25, RNA in situ) PMID:23583372
- gpia: (Adult, northern) PMID:19166981; (Adult, RT-PCR) PMID:19166981; 4 more
- gpib: (Larval:Protruding-mouth, RT-PCR) PMID:40114969; (Adult, RT-PCR) PMID:19166981
- gpr132a: (Adult, RT-PCR) PMID:26614909
- gpr132b: (Adult, RT-PCR) PMID:26614909
- gpr161b: (Adult, RT-PCR) PMID:31884103
- gpr173: (Adult, RT-PCR) PMID:32208925
- gpx1a (glutathione peroxidase 1a): (Juvenile:Days 30-44, RT-PCR) PMID:33049273
- gpx4b: (Pharyngula:Prim-25, RNA in situ); (Pharyngula:Prim-15, RNA in situ)
- grapa (GRB2 related adaptor protein a): (Pharyngula:Prim-15, RNA in situ); (Pharyngula:High-pec, RNA in situ); 2 more
- gria4a: (Adult, RT-PCR) PMID:36737489; (Juvenile:Days 45-89, RT-PCR) PMID:36737489; 2 more
- gria4b (glutamate ionotropic receptor AMPA type subunit 4b): (Larval:Day 4, RT-PCR) PMID:36737489; (Juvenile:Days 30-44, RT-PCR) PMID:36737489; 2 more
- grid2: (Larval:Protruding-mouth, RNA in situ) PMID:17685489; (Larval:Day 5, RNA in situ) PMID:17685489; 1 more
- grifin: (Adult, RT-PCR) PMID:18448074
- grik2: (Adult, RT-PCR) PMID:36011351
- grik5: (Hatching:Long-pec, RNA in situ) PMID:30827500
- grinaa: (Hatching:Long-pec, RNA in situ) PMID:31171717
- grinab: (Pharyngula:Prim-5, RNA in situ) PMID:22240901
- grip1: (Hatching:Pec-fin, RNA in situ) PMID:27265864; (Larval:Protruding-mouth, RNA in situ) PMID:27265864
- grip2b: (Hatching:Pec-fin, RNA in situ) PMID:27265864; (Larval:Protruding-mouth, RNA in situ) PMID:27265864
- grk1a: (Adult, RT-PCR) PMID:28398482; (Adult, RT-PCR) PMID:16787417
- grk1b: (Juvenile:Days 30-44, RT-PCR) PMID:35372349; (Adult, RT-PCR) PMID:16787417; 2 more
- grk3: (Pharyngula:Prim-5, RNA in situ) PMID:19502428
- grk4: (Adult, RT-PCR) PMID:36810260; (Pharyngula:Prim-5, RNA in situ) PMID:36810260; 1 more
- grk7a: (Adult, RT-PCR) PMID:38043833; (Adult, RT-PCR) PMID:16787417; 1 more
- grk7b: (Adult, RT-PCR) PMID:16787417
- gspt1l: (Hatching:Pec-fin, RNA in situ) PMID:28285134; (Hatching:Long-pec, RNA in situ) PMID:28285134; 1 more
- gtf3aa: (Larval:Day 5, RT-PCR) PMID:41783558
- gtpbp1l: (Pharyngula:Prim-5, RNA in situ) PMID:36551964
- gtpbp3: (Adult, RT-PCR) PMID:27184967
- guca1aa: (Adult, RT-PCR) PMID:28398482
- guca1ab.1: (Larval:Day 5, western) PMID:23940527
- guca1c: (Adult, cDNA clone) PMID:16379021; (Larval:Day 5, immunohistochemistry) PMID:23940527; 5 more
- guca1d: (Juvenile:Days 30-44, RT-PCR) PMID:35372349
- h2ax: (Larval:Protruding-mouth, RNA in situ) PMID:30695021
- hat1: (Pharyngula:Prim-15, RNA in situ); (Pharyngula:Prim-25, RNA in situ)
- hbaa1: (Adult, cDNA clone) PMID:16379021
- hbba1: (Adult, cDNA clone) PMID:16379021
- hdac1 (histone deacetylase 1): (Hatching:Long-pec, RNA in situ) PMID:17716875
- hdac3: (Pharyngula:Prim-5, RNA in situ) PMID:26395281
- hdac8: (Pharyngula:Prim-5, RNA in situ) PMID:30239720; (Hatching:Long-pec, RNA in situ) PMID:30239720
- heatr1: (Pharyngula:Prim-15, RNA in situ) PMID:16531401
- hepacama: (Adult, RT-PCR) PMID:24824219; (Adult, western) PMID:24824219
- her1: (Adult, RT-PCR) PMID:22808219
- her4.1 (hairy-related 4, tandem duplicate 1): (Pharyngula:Prim-25, RNA in situ) PMID:24691443; (Hatching:Pec-fin, RNA in situ) PMID:24691443; 2 more
- her4.2: (Pharyngula:Prim-5, RNA in situ)
- her4.5: (Pharyngula:Prim-15, RNA in situ); (Pharyngula:Prim-25, RNA in situ); 2 more
- her7: (Adult, RT-PCR) PMID:22808219
- herc56.3: (Adult, RT-PCR) PMID:27357367
- hes2.1 (hes family bHLH transcription factor 2, tandem duplicate 1): (Adult, RT-PCR) PMID:22808219
- hes2.2: (Adult, RT-PCR) PMID:22808219
- hes6: (Adult, RT-PCR) PMID:22808219
- hgfb: (Pharyngula:Prim-5, RNA in situ) PMID:19732764; (Pharyngula:Prim-25, RNA in situ) PMID:19035351
- hif1aa: (Adult, RT-PCR) PMID:24613281; (Larval:Day 6, RT-PCR) PMID:32984302; 1 more
- hif1ab: (Pharyngula:Prim-5, RNA in situ) PMID:25347788; (Adult, RT-PCR) PMID:24613281; 2 more
- hif1al: (Adult, RT-PCR) PMID:26765566; (Adult, RT-PCR) PMID:24613281
- hif1al2: (Adult, RT-PCR) PMID:24613281
- hif1an: (Pharyngula:Prim-25, RNA in situ) PMID:25347788; (Pharyngula:Prim-5, RNA in situ) PMID:25347788
- hlfa: (Hatching:Long-pec, RNA in situ) PMID:20854132
- hlfb (HLF transcription factor, PAR bZIP family member b): (Hatching:Long-pec, RNA in situ) PMID:20854132
- hlx1: (Pharyngula:Prim-25, RNA in situ); (Hatching:Long-pec, RT-PCR) PMID:32866532; 1 more
- hmgb1a: (Larval:Protruding-mouth, RNA in situ)
- hmgb1b: (Larval:Protruding-mouth, RNA in situ); (Pharyngula:Prim-25, RNA in situ)
- hmgcs1: (Pharyngula:Prim-25, RNA in situ) PMID:15827125
- hmx1: (Pharyngula:Prim-5, RNA in situ) PMID:33077489; (Pharyngula:High-pec, RNA in situ) PMID:33077489; 2 more
- hmx4: (Hatching:Long-pec, RNA in situ) PMID:33077489; (Pharyngula:Prim-25, RNA in situ) PMID:20043901; 4 more
- hnrnpaba: (Larval:Protruding-mouth, RNA in situ)
- hprt1: (Adult, RT-PCR) PMID:17492136
- hs6st1a: (Pharyngula:Prim-15, RNA in situ); (Pharyngula:Prim-25, RNA in situ)
- hs6st2: (Hatching:Long-pec, RNA in situ) PMID:17075883
- hsd11b2: (Adult, RT-PCR) PMID:23042946
- hsd17b12a: (Adult, RT-PCR) PMID:22061621; (Pharyngula:Prim-25, RNA in situ); 1 more
- hsd17b12b: (Adult, RT-PCR) PMID:22061621
- hsd20b2: (Hatching:Long-pec, RNA in situ) PMID:22061621; (Larval:Protruding-mouth, RNA in situ) PMID:22061621; 3 more
- hsf1: (Larval:Protruding-mouth, RNA in situ) PMID:16938384
- hsf2: (Larval:Protruding-mouth, RNA in situ) PMID:16938384
- hsf4: (Adult, RT-PCR) PMID:28981088; (Adult, RT-PCR) PMID:22528049
- hsp90aa1.2 (heat shock protein 90 alpha family class A member 1, tandem duplicate 2): (Pharyngula:High-pec, RNA in situ); (Hatching:Long-pec, RNA in situ)
- hsp90ab1: (Adult, cDNA clone) PMID:16379021
- hspa4a: (Hatching:Long-pec, RNA in situ) PMID:21557452
- hspa4b: (Hatching:Long-pec, RNA in situ) PMID:21557452
- hspa5: (Hatching:Long-pec, RNA in situ) PMID:36576422; (Pharyngula:Prim-5, RNA in situ) PMID:36576422; 3 more
- hspa8 (heat shock protein 8): (Hatching:Pec-fin, RNA in situ) PMID:18356958; (Pharyngula:Prim-5, RNA in situ) PMID:18356958; 15 more
- hspa9 (heat shock protein family A (Hsp70) member 9): (Pharyngula:Prim-5, RNA in situ) PMID:30684501
- hspb1: (Adult, RT-PCR) PMID:15878347
- hspb8 (heat shock protein family B (small) member 8): (Pharyngula:Prim-15, RNA in situ) PMID:18161059; (Pharyngula:High-pec, RNA in situ) PMID:18161059; 2 more
- hspg2: (Hatching:Pec-fin, RNA in situ) PMID:31034836; (Pharyngula:Prim-5, RNA in situ) PMID:31034836; 1 more
- htra1a: (Adult, RT-PCR) PMID:30273602; (Larval:Day 5, RT-PCR) PMID:30273602
- htra1b: (Larval:Day 5, RT-PCR) PMID:30273602; (Adult, RT-PCR) PMID:30273602
- htt: (Pharyngula:Prim-5, RNA in situ) PMID:19193881
- hvcn1: (Adult, RT-PCR) PMID:28774948
- icn: (Adult, RT-PCR) PMID:18275604
- icn2: (Adult, RT-PCR) PMID:18275604
- id2a: (Pharyngula:Prim-5, RNA in situ) PMID:23111152
- idh1: (Pharyngula:Prim-5, RNA in situ) PMID:25778530; (Pharyngula:Prim-5, RNA in situ) PMID:24588364; 2 more
- idh2: (Hatching:Long-pec, RNA in situ) PMID:25778530; (Pharyngula:Prim-5, RNA in situ) PMID:25778530
- idh3a: (Pharyngula:Prim-25, RNA in situ); (Hatching:Long-pec, RNA in situ); 2 more
- ids: (Adult, RT-PCR) PMID:19761845
- ifrd2: (Hatching:Long-pec, RNA in situ); (Pharyngula:High-pec, RNA in situ); 2 more
- ift46: (Pharyngula:Prim-25, RNA in situ) PMID:25722189
- ift80: (Hatching:Long-pec, RNA in situ) PMID:20207966; (Larval:Protruding-mouth, RNA in situ) PMID:20207966; 1 more
- ift88 (intraflagellar transport 88 homolog): (Larval:Protruding-mouth, RNA in situ) PMID:16216239
- igf1: (Adult, RT-PCR) PMID:19759899; (Adult, RT-PCR) PMID:11956169
- igf1ra: (Adult, RT-PCR) PMID:11956169
- igf1rb: (Adult, RT-PCR) PMID:11956169
- igf2a: (Adult, RT-PCR) PMID:11956169
- igf2b: (Adult, RT-PCR) PMID:19759899
- igfbp6a: (Adult, RT-PCR) PMID:19279291
- igfbp6b: (Adult, RT-PCR) PMID:19279291
- igfbp7: (Adult, RT-PCR) PMID:19542015
- igsf11 (immunoglobulin superfamily member 11): (Adult, RT-PCR) PMID:22916035
- igsf9b: (Pharyngula:Prim-25, RNA in situ); (Pharyngula:Prim-15, RNA in situ)
- ikzf1 (IKAROS family zinc finger 1 (Ikaros)): (Larval:Days 7-13, RNA in situ) PMID:16888008
- ikzf5: (Hatching:Long-pec, RNA in situ) PMID:23499657; (Pharyngula:Prim-5, RNA in situ) PMID:23499657; 1 more
- il1b: (Juvenile:Days 30-44, RT-PCR) PMID:33049273
- il2rga: (Adult, RT-PCR) PMID:26590317
- il2rgb: (Adult, RT-PCR) PMID:26590317
- il6: (Juvenile:Days 30-44, RT-PCR) PMID:33049273
- im:5080974: (Pharyngula:Prim-25, RNA in situ); (Pharyngula:Prim-15, RNA in situ)
- im:6901619: (Hatching:Long-pec, RNA in situ); (Pharyngula:Prim-25, RNA in situ); 2 more
- im:7138882: (Pharyngula:Prim-25, RNA in situ); (Pharyngula:Prim-15, RNA in situ)
- im:7142864: (Pharyngula:Prim-15, RNA in situ); (Pharyngula:Prim-25, RNA in situ)
- im:7145019 (im:7145019): (Hatching:Long-pec, RNA in situ); (Pharyngula:High-pec, RNA in situ); 2 more
- im:7151244: (Pharyngula:Prim-15, RNA in situ); (Pharyngula:Prim-25, RNA in situ)
- im:7160421: (Hatching:Long-pec, RNA in situ); (Pharyngula:Prim-25, RNA in situ); 2 more
- immt: (Pharyngula:Prim-25, RNA in situ); (Hatching:Long-pec, RNA in situ); 2 more
- imp4: (Pharyngula:High-pec, RNA in situ); (Pharyngula:Prim-15, RNA in situ); 2 more
- impdh1a: (Adult, RT-PCR) PMID:25714999; (Adult, RT-PCR) PMID:34048735
- impdh1b: (Adult, RT-PCR) PMID:34048735; (Adult, RT-PCR) PMID:25714999
- impdh2: (Adult, RT-PCR) PMID:34048735; (Adult, RT-PCR) PMID:25714999; 2 more
- impg2a: (Adult, RT-PCR) PMID:37470839
- impg2b: (Adult, RT-PCR) PMID:37470839
- inaa: (Adult, western) PMID:27159642
- inab: (Adult, western) PMID:30387501
- inf2: (Pharyngula:Prim-5, RNA in situ) PMID:26086034
- inpp5e (inositol polyphosphate-5-phosphatase E): (Larval:Protruding-mouth, immunohistochemistry) PMID:23022135
- inpp5ka (inositol polyphosphate-5-phosphatase Ka): (Larval:Protruding-mouth, RT-PCR) PMID:37184573; (Adult, RT-PCR) PMID:37184573; 5 more
- inpp5kb: (Larval:Day 5, RT-PCR) PMID:37184573; (Larval:Protruding-mouth, RT-PCR) PMID:37184573; 5 more
- insig1: (Pharyngula:High-pec, RNA in situ); (Hatching:Long-pec, RNA in situ); 2 more
- insm1a: (Hatching:Long-pec, RT-PCR) PMID:32866532
- insra: (Pharyngula:Prim-5, RNA in situ) PMID:26658317; (Adult, RT-PCR) PMID:36659257; 1 more
- insrb: (Adult, RT-PCR) PMID:36659257; (Adult, RT-PCR) PMID:20138234; 1 more
- ints1: (Hatching:Long-pec, RNA in situ) PMID:30622326
- ints14 (integrator complex subunit 14): (Pharyngula:Prim-5, RNA in situ) PMID:38292235
- ipo9 (importin 9): (Pharyngula:Prim-25, RNA in situ); (Pharyngula:Prim-15, RNA in situ)
- irbpl: (Adult, RT-PCR) PMID:17200656
- irf1a: (Larval:Day 5, RT-PCR) PMID:33570754; (Adult, RT-PCR) PMID:28373105; 2 more
- irf1b: (Larval:Day 5, RT-PCR) PMID:33570754; (Larval:Protruding-mouth, RT-PCR) PMID:33570754; 2 more
- irf2bp2a: (Hatching:Long-pec, RNA in situ); (Pharyngula:High-pec, RNA in situ)
- irf2bp2b: (Pharyngula:Prim-25, RNA in situ); (Pharyngula:Prim-15, RNA in situ)
- irf4a (interferon regulatory factor 4a): (Adult, RT-PCR) PMID:25735871
- irf4b: (Adult, RT-PCR) PMID:25735871
- irf5: (Adult, RT-PCR) PMID:20637800
- irf6: (Larval:Protruding-mouth, RNA in situ) PMID:15939375; (Larval:Day 5, RNA in situ) PMID:15939375; 1 more
- irf7: (Adult, RT-PCR) PMID:20637800
- irf8: (Hatching:Long-pec, RT-PCR) PMID:21079149
- irs1: (Pharyngula:Prim-5, RNA in situ) PMID:29390112; (Adult, RT-PCR) PMID:29390112
- irx1a: (Hatching:Long-pec, RNA in situ) PMID:21061380; (Pharyngula:Prim-5, RNA in situ) PMID:15497138
- isca1: (Adult, RT-PCR) PMID:27614751
- isl1a: (Hatching:Long-pec, RNA in situ) PMID:21069830; (Pharyngula:Prim-5, RNA in situ) PMID:31488564; 3 more
- isl2a: (Pharyngula:Prim-5, RNA in situ) PMID:24533123
- ism1: (Adult, RT-PCR) PMID:34302859
- itga4: (Hatching:Long-pec, RNA in situ) PMID:31582646; (Pharyngula:Prim-5, RNA in situ) PMID:31582646
- itgav: (Juvenile:Days 30-44, RT-PCR) PMID:28398482; (Adult, RT-PCR) PMID:28398482
- itgb1b: (Larval:Protruding-mouth, RT-PCR) PMID:40114969
- itln1 (intelectin 1): (Adult, RT-PCR) PMID:19100836; (Adult, RT-PCR) PMID:30195915
- itln2: (Adult, RT-PCR) PMID:27329687
- itln5: (Adult, RT-PCR) PMID:19100836
- itln6: (Adult, RT-PCR) PMID:19100836
- jak2a: (Hatching:Pec-fin, RNA in situ) PMID:10515866; (Larval:Protruding-mouth, RNA in situ) PMID:10515866; 2 more
- jak3: (Adult, RT-PCR) PMID:36291730
- jam3b: (Hatching:Long-pec, RNA in situ) PMID:22815827; (Pharyngula:Prim-5, RNA in situ) PMID:22815827
- jpt2: (Pharyngula:Prim-15, RNA in situ); (Pharyngula:Prim-25, RNA in situ)
- jun: (Larval:Protruding-mouth, RNA in situ) PMID:39320016; (Juvenile:Days 30-44, RT-PCR) PMID:21379331
- junba (JunB proto-oncogene, AP-1 transcription factor subunit a): (Larval:Protruding-mouth, RNA in situ); (Larval:Day 5, RNA in situ); 1 more
- jupa: (Pharyngula:Prim-15, RNA in situ); (Pharyngula:Prim-25, RNA in situ)
- kank1b: (Pharyngula:Prim-5, RNA in situ) PMID:27292017; (Hatching:Long-pec, RNA in situ) PMID:27292017
- kars1: (Hatching:Long-pec, RNA in situ) PMID:34172899; (Pharyngula:Prim-5, RNA in situ) PMID:34172899
- kat2a: (Pharyngula:Prim-25, RNA in situ) PMID:30424580; (Pharyngula:Prim-5, RNA in situ) PMID:30424580
- kat2b (lysine acetyltransferase 2B): (Pharyngula:Prim-5, RNA in situ) PMID:30424580; (Hatching:Long-pec, RNA in situ) PMID:30424580
- kcnab1a: (Pharyngula:Prim-15, RNA in situ); (Pharyngula:Prim-25, RNA in situ)
- kcng4b: (Hatching:Long-pec, RNA in situ) PMID:27729411
- kcnh1a: (Adult, RT-PCR) PMID:22927438
- kcnj13 (potassium inwardly rectifying channel subfamily J member 13): (Adult, RT-PCR) PMID:17553638
- kcnk10a: (Larval:Protruding-mouth, RNA in situ) PMID:21963410
- kcnk18: (Larval:Protruding-mouth, RNA in situ) PMID:24311292; (Hatching:Long-pec, RNA in situ) PMID:24311292
- kcnk5a: (Adult, RT-PCR) PMID:24453984
- kcnq5a: (Larval:Day 4, RT-PCR) PMID:36737489; (Juvenile:Days 30-44, RT-PCR) PMID:36737489; 2 more
- kcnq5b: (Juvenile:Days 45-89, RT-PCR) PMID:36737489; (Adult, RT-PCR) PMID:36737489; 2 more
- kcnv2a (potassium voltage-gated channel modifier subfamily V member 2a): (Larval:Day 5, RT-PCR) PMID:32293666
- kcnv2b: (Larval:Day 5, RT-PCR) PMID:32293666
- kctd10: (Adult, RT-PCR) PMID:24705121; (Hatching:Long-pec, RNA in situ) PMID:24705121; 2 more
- keap1a: (Adult, RT-PCR) PMID:18057000
- keap1b (kelch like ECH associated protein 1b): (Adult, RT-PCR) PMID:18057000
- kera: (Juvenile:Days 30-44, RT-PCR) PMID:18214743; (Adult, RT-PCR) PMID:18214743; 4 more
- khdrbs1a: (Larval:Day 5, RNA in situ); (Hatching:Long-pec, RNA in situ); 4 more
- khdrbs1b: (Adult, RT-PCR) PMID:29354154; (Pharyngula:Prim-5, RNA in situ) PMID:29354154; 5 more
- khdrbs2: (Adult, RT-PCR) PMID:29354154
- khdrbs3: (Adult, RT-PCR) PMID:29354154
- kiaa0319: (Pharyngula:Prim-15, RNA in situ) PMID:30950042; (Hatching:Long-pec, RNA in situ) PMID:30950042
- kiaa0319l: (Hatching:Long-pec, RNA in situ) PMID:30950042
- kics2: (Pharyngula:Prim-5, RNA in situ) PMID:39824192; (Hatching:Long-pec, RNA in situ) PMID:39824192
- kif11: (Adult, RT-PCR) PMID:36513626
- kif15: (Pharyngula:High-pec, RNA in situ); (Pharyngula:Prim-15, RNA in situ); 2 more
- kif17: (Hatching:Long-pec, RNA in situ) PMID:18304522
- kif21a: (Adult, RT-PCR) PMID:37932480
- kif3a (kinesin family member 3A): (Adult, RT-PCR) PMID:27470972
- kif5aa: (Adult, RT-PCR) PMID:23684767
- kif5ab: (Adult, RT-PCR) PMID:23684767
- kif5ba: (Adult, RT-PCR) PMID:23684767
- kif5bb: (Adult, RT-PCR) PMID:23684767
- kif5c: (Adult, RT-PCR) PMID:23684767; (Pharyngula:Prim-5, RNA in situ) PMID:23684767
- kiss1 (KiSS-1 metastasis suppressor): (Adult, RT-PCR) PMID:19084576
- kiss1ra: (Adult, RT-PCR) PMID:18045739
- kiss1rb: (Adult, RT-PCR) PMID:22499582
- klf15: (Pharyngula:Prim-15, RNA in situ); (Pharyngula:Prim-25, RNA in situ)
- klf6a: (Pharyngula:Prim-5, RNA in situ) PMID:20430021; (Pharyngula:Prim-25, RNA in situ) PMID:20430021; 2 more
- klhl40a: (Adult, RT-PCR) PMID:23746549
- klhl40b: (Adult, RT-PCR) PMID:23746549
- klhl41a: (Pharyngula:Prim-5, RNA in situ) PMID:24268659
- kmt2a: (Adult, RT-PCR) PMID:21155757
- kpnb1: (Hatching:Long-pec, RNA in situ); (Pharyngula:Prim-25, RNA in situ)
- kri1: (Hatching:Long-pec, RNA in situ) PMID:26138676; (Larval:Day 5, RNA in situ) PMID:26138676; 3 more
- krt17: (Larval:Protruding-mouth, RT-PCR) PMID:33570754; (Larval:Day 5, RT-PCR) PMID:33570754
- krt18a.1: (Adult, western) PMID:16059702
- krt5: (Adult, cDNA clone) PMID:16379021
- krt8: (Adult, western) PMID:16059702; (Adult, cDNA clone) PMID:16379021
- krt91: (Adult, cDNA clone) PMID:16379021
- krt97: (Adult, cDNA clone) PMID:16379021
- ktn1: (Pharyngula:Prim-25, RNA in situ); (Pharyngula:Prim-15, RNA in situ)
- lama1: (Pharyngula:Prim-5, RNA in situ) PMID:27856309; (Pharyngula:Prim-5, RNA in situ) PMID:21246659; 6 more
- lama2: (Pharyngula:Prim-5, RNA in situ) PMID:21246659; (Hatching:Long-pec, RNA in situ) PMID:21246659; 5 more
- lama3 (laminin subunit alpha 3): (Pharyngula:Prim-5, RNA in situ) PMID:21246659; (Larval:Protruding-mouth, RNA in situ) PMID:21246659
- lama4: (Larval:Protruding-mouth, RNA in situ) PMID:21246659; (Hatching:Long-pec, RNA in situ) PMID:21246659; 2 more
- lama5: (Larval:Protruding-mouth, RNA in situ) PMID:21246659; (Pharyngula:Prim-5, RNA in situ) PMID:21246659
- lamb1a: (Larval:Protruding-mouth, RNA in situ) PMID:21246659; (Hatching:Pec-fin, RNA in situ) PMID:31034836; 2 more
- lamb1b: (Pharyngula:Prim-5, RNA in situ) PMID:21246659; (Larval:Protruding-mouth, RNA in situ) PMID:21246659; 1 more
- lamb2: (Larval:Protruding-mouth, RNA in situ) PMID:21246659; (Pharyngula:Prim-5, RNA in situ) PMID:21246659; 1 more
- lamb4 (laminin subunit beta 4): (Hatching:Long-pec, RNA in situ) PMID:21246659; (Pharyngula:Prim-5, RNA in situ) PMID:21246659; 1 more
- lamc1: (Hatching:Pec-fin, RNA in situ) PMID:31034836; (Pharyngula:Prim-5, RNA in situ) PMID:21246659; 2 more
- lamc3: (Larval:Protruding-mouth, RNA in situ) PMID:21246659; (Pharyngula:Prim-5, RNA in situ) PMID:21246659; 2 more
- lamp1b: (Adult, RT-PCR) PMID:28398482; (Juvenile:Days 30-44, RT-PCR) PMID:28398482
- lasp1: (Adult, western) PMID:36672776; (Adult, immunohistochemistry) PMID:36672776
- lats1: (Adult, RT-PCR) PMID:19842174
- lats2: (Adult, RT-PCR) PMID:19842174
- lbh: (Adult, western) PMID:25999792
- lbhl: (Larval:Day 4, RNA in situ) PMID:25999792; (Pharyngula:Prim-25, RNA in situ) PMID:25999792; 3 more
- lbx1a: (Hatching:Long-pec, RNA in situ) PMID:22077099
- lcp1 (lymphocyte cytosolic protein 1 (L-plastin)): (Pharyngula:High-pec, RNA in situ) PMID:28724755; (Hatching:Pec-fin, RNA in situ) PMID:28724755; 3 more
- ldb1a: (Adult, RT-PCR) PMID:16815859
- ldb2a: (Pharyngula:Prim-5, RNA in situ) PMID:9507128
- ldb2b: (Pharyngula:Prim-5, RNA in situ) PMID:9507128
- ldb3a: (Larval:Day 4, RNA in situ) PMID:17937393; (Larval:Day 5, RNA in situ) PMID:16982050
- ldhba: (Pharyngula:Prim-15, RNA in situ); (Pharyngula:Prim-25, RNA in situ)
- leo1: (Pharyngula:Prim-5, RNA in situ) PMID:20178782
- letm1: (Adult, RT-PCR) PMID:35697381
- lgals2a: (Hatching:Long-pec, RNA in situ) PMID:17043243
- lgals2b: (Hatching:Long-pec, RNA in situ) PMID:17043243
- lgals3b: (Adult, RT-PCR) PMID:14693912
- lgals9l1 (lectin, galactoside-binding, soluble, 9 (galectin 9)-like 1): (Adult, RT-PCR) PMID:14693912
- lgi1a: (Juvenile:Days 30-44, RT-PCR) PMID:22053218
- lgi1b: (Juvenile:Days 30-44, RT-PCR) PMID:22053218
- lgr4 (leucine rich repeat containing G protein-coupled receptor 4): (Pharyngula:Prim-5, RNA in situ) PMID:21570488
- limk1a: (Pharyngula:Prim-15, RNA in situ) PMID:17300993; (Larval:Day 4, RNA in situ) PMID:17300993; 1 more
- limk2: (Hatching:Long-pec, RNA in situ) PMID:17300993; (Pharyngula:Prim-15, RNA in situ) PMID:17300993
- lin7a: (Larval:Day 6, western) PMID:16109407; (Larval:Days 7-13, western) PMID:16109407; 8 more
- lin7b: (Pharyngula:Prim-15, western) PMID:16109407; (Larval:Day 6, western) PMID:16109407; 14 more
- lin7c: (Juvenile:Days 45-89, western) PMID:16109407; (Larval:Days 14-20, western) PMID:16109407; 14 more
- linc-arid4a: (Pharyngula:Prim-5, RNA in situ) PMID:22196729
- lix1l (limb and CNS expressed 1 like): (Pharyngula:Prim-5, RNA in situ) PMID:23559552; (Hatching:Long-pec, RNA in situ) PMID:23559552
